NAD-cap decapping
Gallus gallus, Gene Ontology annotations

Cleavage of the 5'-NAD-cap of an RNA. The NAD-cap is present at the 5'-end of some RNAs in both bacetria and eukaryotes. While it promotes RNA stability in bacteria, it promotes RNA decay in eukaryotes.

Identifier: GO:0110155
Parent terms: is a RNA decapping
Aspect: biological process
Evidence codes: IEA electronic annotation

Genes annotated directly (1):
- NUDT12 (nudix hydrolase 12): involved in, IEA
